Organism: Mus musculus
Source: miEAA, miRTarBase mature

microRNAs (3):
- mmu-miR-686
- mmu-miR-17-5p
- mmu-miR-1264-3p

microRNA set: Cyth1
